gabab
Homo sapiens, Harmonizome dataset GeneRIF Biological Term Annotations

Set type: biological term
Association: gene-biological term associations from literature-supported statements describing functions of genes
Measurement: association by literature curation

Genes (15):
AKT1 CACNA1B DGCR6 GABBR1 GABBR2 GH1 GRK4 GSK3A GSK3B IGF1R JAKMIP1 KCNJ6 MAPK1 MAPK3 STAT3
